Short Stature, Auditory Canal Atresia, Mandibular Hypoplasia, Skeletal Abnormalities
Rattus norvegicus, Rat Genome Database disease ontology annotations

Identifier: DOID:9007856
Synonyms: GSC-related condition; Sams; Short Stature, Auditory Canal Atresia, Mandibular Hypoplasia, and Skeletal Abnormalities; SHORT STATURE-AUDITORY CANAL ATRESIA-MANDIBULAR HYPOPLASIA-SKELETAL ANOMALIES SYNDROME
Parent terms: is a bone development disease
Evidence codes: ISO sequence orthology

Genes annotated directly (1):
- Gsc (goosecoid homeobox): ISO from OMIM; ISO from ClinVar PMID:25741868
